Supraumbilical Midabdominal Raphe and Facial Cavernous Hemangiomas
Rattus norvegicus, Rat Genome Database disease ontology annotations

Identifier: DOID:9004125
Synonyms: Cavernous Hemangiomas of Face and Supraumbilical Midline Raphe; cavernous hemangiomas of face, supraumbilical midline raphe; Raphe, supraumbilical midline, with cavernous facial hemangiomas; Sternal nonunion with supraumbilical raphe
Parent terms: is a cavernous hemangioma; is a Facial Neoplasms
Evidence codes: ISO sequence orthology

Genes annotated directly (6):
- Mecp2 (methyl CpG binding protein 2): ISO from ClinVar PMID:25741868
- Col4a1 (collagen type IV alpha 1 chain): ISO from ClinVar PMID:17078022
- Notch1 (notch receptor 1): ISO from ClinVar PMID:25741868
- Rft1 (RFT1 glycolipid translocator homolog): ISO from ClinVar PMID:28940310
- Macf1 (microtubule-actin crosslinking factor 1): ISO from ClinVar PMID:31474318
- Pah (phenylalanine hydroxylase): ISO from ClinVar PMID:10479481
